Organism: Schizosaccharomyces pombe
Source: PomBase single-locus phenotype annotations

Genes whose perturbation gives this phenotype (1):
- cds1 (replication checkpoint kinase cds1): cds1delta (deletion, cell growth assay) PMID:34108240

Phenotype: sensitive to stavudine
A phenotype observed in the vegetative growth phase of the life cycle in which cells show increased sensitivity to stavudine. Cells stop growing (and may die) at a concentration of stavudine that allows wild type cells to grow.
Identifier: FYPO:0007812
Synonyms: hypersensitive to stavudine; sensitive to stavudine during vegetative growth
Parent terms: is a increased sensitivity to chemical during vegetative growth
